Relations of Homo sapiens CDC14B in MSigDB transcription factor motif sets, through Pathway Commons

CDC14B has its expression controlled by ATF4; CREB1; E4F1; FOXN1; FOXO4; MYB; PAX3.